microRNA set: mRNA transcription (GO:0009299)
Species: Rattus norvegicus
Database: miEAA, GO Annotations indirect mature

microRNAs (5):
rno-miR-181a-5p rno-miR-30a-5p rno-miR-30b-5p rno-miR-30c-5p rno-miR-34a-5p
